# PMC4111730-rna-10-1017-s01.pdf-1-MYO3A MYO3A

Organism: Homo sapiens
Source: Enrichr library Rummagene kinases
Set type: gene sets mined from supplementary tables of open-access papers
Resource: https://rummagene.com/

Genes (49):
SMOC2 SNAP91 MMP11 TTBK2 NMU EFNB3 UBR1 CELF2 HSPB1 EPHB6 SYTL4 SLIT2 CACNA1G RYR2 MYO5B KDF1 FOXF1 SOX6 RGP1 DNAH11 HOXA5 KCNQ1 LGALS1 GALC RAI2
VPS39 JAG1 TENM1 CCNDBP1 SERPING1 STARD9 RPS6KA5 CHRDL1 DMRT3 ATRNL1 CUL9 SPINT2 SNPH NACAD WNT9A DDIT4L AIFM2 LCMT2 PRRX1 ESRRG BMF SLC8A3 APH1B PRKG2

Study: PMC4111730
